Precocious epileptic encephalopathy
Homo sapiens, Enrichr library Rare Diseases GeneRIF ARCHS4 Predictions

Set type: genes associated with a disease
Resource: https://www.ncbi.nlm.nih.gov/gene/about-generif

Genes (200):
KCNA1 RP3-403A15.5 FAIM2 EPB41L1 SCD5 SV2B MAPT DIRAS2 CLSTN3 PHYHIP CADM4 NDFIP1 LYNX1 BSN NRXN2 GRIN2B TRIM2 KIF5A DLG2 MPPED1 SYT1 FUT9 GNAO1 CLVS2 TMEM151B
ADGRB3 KCNJ9 JPH3 MAPK8IP2 ASPNAT ARPP21 RAPGEF4 KCNC1 PNMA2 NRCAM BRSK1 GABBR1 RIMS3 RAP2A RUFY3 ATP6V0A1 NFASC ADGRB2 GALNT17 AGAP1 DCLK2 CALM3 TPPP GRM5 NDRG4
ANK2 LONRF2 NCDN CADM3 GRIA1 ARHGAP21 TMOD2 PAFAH1B1 SCAMP5 HPCAL4 SLC6A1 CLASP2 PPP2R2C NCAM1 GABRA4 SLC8A2 SYP FAM168A CALM1 NDRG2 ENC1 SNAP25 AQP4 KCNQ3 SPTAN1
KALRN ATP1A3 LSAMP DLG4 APBA1 CLIP2 MYT1L SYN1 DNM3 NMNAT2 FAM131B DIRAS1 ADCY1 ENO2 RPH3A SPARCL1 POU3F3 SERINC1 FMNL2 MAP2 SEPTIN3 SLC12A5 VSNL1 PNMA8B MEGF8
SLC17A7 APBB1 CDK5R1 RAB3A KIF3C TUBB4A ATP1A2 PCDHGC5 MTSS2 CADM2 EPB41L3 MAP1A SLC6A17 ATP2B2 ATP9A MYO5A PEX5L CTNND2 UNC13A GDI1 ABAT KIF1B CPLX2 DLGAP1 GABRA1
RAB6B DTNA SULT4A1 DNAJC6 CAMK2A KIAA0513 SYN2 CORO2B KCNA2 PSD3 GRIA2 SPTBN4 DNM1 YWHAH NYAP1 MAPK8IP1 ZBTB18 DOCK3 LGI3 DCLK1 CLIP3 KCNJ10 ARNT2 RTN3 NSG2
GRIN1 PSD2 SLC1A2 STXBP1 SRCIN1 THRA KCNQ2 PTPRD B3GAT1 FGF1 SHC3 KBTBD11 PSD SCN2A ATP1B2 SLC22A17 NCS1 MTURN PDZD4 PREPL TMEM59L NPTXR SYT11 ATP2B3 CHD5
ADAM22 AKAP6 GPRC5B OLFM1 STX1B AK5 GPM6B APLP1 C14orf132 GAS7 KIF1A CHN1 SORT1 GRIN2A SV2A QKI LMTK3 IDS CHL1 RP5-1187M17.10 SNAP91 NAPB TRIM9 YWHAG SYNGR1
